# positive regulation of immunoglobulin mediated immune response

Organism: Gallus gallus
Source: Gene Ontology annotations
Aspect: biological process
Evidence codes: IBA biological aspect of ancestor

Any process that activates or increases the frequency, rate, or extent of an immunoglobulin mediated immune response.

Genes annotated directly (1):
- CD226 (CD226 molecule): involved in, IBA

Further genes annotated to more specific terms (10):
- CLCF1 (cardiotrophin-like cytokine factor 1)
- HMCES (5-hydroxymethylcytosine binding, ES cell specific)
- MSH2 (mutS homolog 2)
- PAXIP1 (PAX interacting protein 1)
- PMS2 (PMS1 homolog 2, mismatch repair system component)
- RIF1 (replication timing regulatory factor 1)
- SHLD2 (shieldin complex subunit 2)
- SHLD3 (shieldin complex subunit 3)
- TFRC (transferrin receptor)
- TP53BP1 (tumor protein p53 binding protein 1)

Identifier: GO:0002891
Synonyms: up regulation of immunoglobulin mediated immune response; up-regulation of immunoglobulin mediated immune response; upregulation of immunoglobulin mediated immune response
Parent terms: is a positive regulation of B cell mediated immunity; is a regulation of immunoglobulin mediated immune response
Regulates: positively regulates immunoglobulin mediated immune response
Child terms with annotated genes: positive regulation of isotype switching (10)
